P00055 Transcription regulation by bZIP transcription factor
Homo sapiens, miEAA, miRWalk Pathways mature

microRNAs (82):
hsa-let-7a-5p, hsa-let-7b-5p, hsa-let-7e-5p, hsa-let-7f-5p, hsa-miR-1-3p, hsa-miR-100-5p, hsa-miR-103a-3p, hsa-miR-10a-5p, hsa-miR-122-5p, hsa-miR-124-3p, hsa-miR-125b-5p, hsa-miR-1260b, hsa-miR-1296-5p, hsa-miR-1301-3p, hsa-miR-130b-5p, hsa-miR-132-3p, hsa-miR-140-5p, hsa-miR-146a-5p, hsa-miR-149-5p, hsa-miR-150-5p, hsa-miR-155-5p, hsa-miR-15a-5p, hsa-miR-16-5p, hsa-miR-17-5p, hsa-miR-181a-5p,
hsa-miR-181b-5p, hsa-miR-181d-5p, hsa-miR-182-5p, hsa-miR-192-5p, hsa-miR-193b-3p, hsa-miR-194-5p, hsa-miR-197-3p, hsa-miR-19b-3p, hsa-miR-200b-3p, hsa-miR-200c-3p, hsa-miR-203a-3p, hsa-miR-204-5p, hsa-miR-21-5p, hsa-miR-215-5p, hsa-miR-221-3p, hsa-miR-23b-3p, hsa-miR-24-3p, hsa-miR-25-3p, hsa-miR-26b-5p, hsa-miR-30a-3p, hsa-miR-30a-5p, hsa-miR-30c-5p, hsa-miR-30d-5p, hsa-miR-320a-3p, hsa-miR-324-3p,
hsa-miR-331-3p, hsa-miR-335-5p, hsa-miR-339-5p, hsa-miR-33a-5p, hsa-miR-34b-5p, hsa-miR-361-5p, hsa-miR-374a-5p, hsa-miR-374b-5p, hsa-miR-375-3p, hsa-miR-378a-5p, hsa-miR-423-3p, hsa-miR-423-5p, hsa-miR-424-5p, hsa-miR-429, hsa-miR-484, hsa-miR-590-3p, hsa-miR-615-3p, hsa-miR-7-5p, hsa-miR-744-5p, hsa-miR-766-3p, hsa-miR-769-3p, hsa-miR-769-5p, hsa-miR-877-3p, hsa-miR-877-5p, hsa-miR-9-5p,
hsa-miR-92a-3p, hsa-miR-92b-3p, hsa-miR-93-5p, hsa-miR-935, hsa-miR-96-5p, hsa-miR-99a-3p, hsa-miR-99a-5p
